MAX
Homo sapiens, Harmonizome dataset JASPAR Predicted Human Transcription Factor Targets 2025

MYC associated factor X. The protein encoded by this gene is a member of the basic helix-loop-helix leucine zipper (bHLHZ) family of transcription factors. It is able to form homodimers and heterodimers with other family members, which include Mad, Mxi1 and Myc. Myc is an oncoprotein implicated in cell proliferation, differentiation and apoptosis. The homodimers and heterodimers compete for a common DNA target site (the E box) and rearrangement among these dimer forms provides a complex system of transcriptional regulation. Mutations of this gene have been reported to be associated with hereditary pheochromocytoma. A pseudogene of this gene is located on the long arm of chromosome 7. Alternative splicing results in multiple transcript variants. [provided by RefSeq, Aug 2012] (NCBI Entrez Gene Database, 4149)

Link: https://ncbi.nlm.nih.gov/gene/4149
Set type: transcription factor
Association: target gene-transcription factor associations predicted using known transcription factor binding site motifs
Measurement: association by computational motif search

Genes (2500):
CSF2RA, TFDP1, TMEM204, DDX18, TBC1D3G, MXRA8, DUT-AS1, CGREF1, ZNF835, GTPBP6, GET4, RGS14, CENPS-CORT, BPIFB2, KRTAP5-11, VDR, TBC1D28, TBC1D3I, SGPP2, GPS1, TEX28, TKTL1, MARCO, WFDC5, CD300C,
CDK5RAP3, CFAP100, WFDC1, KLHL30, MOCOS, KCNJ12, LAMP1, KRT85, ZNF429, SLC22A12, CDHR4, KRTAP9-2, KRTAP9-9, SCGB1C2, ILF3, MZB1, SRMS, DDN, TRIM74, KRTAP5-7, SERPINA2, TBC1D3, TBC1D3B, TBC1D3L, TSNARE1,
ARC, YDJC, NAT8, ADGRB2, UBFD1, EARS2, SFTPA2, FOXN1, TPSAB1, MAP4K2, H4C15, GGACT, TMEM52, RGS9BP, FXYD2, LILRA6, LY6D, OR4F17, SLC14A2, LMBRD1, SCARA5, SFTPA1, KRTAP9-4, CLCF1, HSPA12B,
LIMD1, SLC22A2, MPZ, LCN10, GUCA1ANB-GUCA1A, BPI, INSC, SCYGR5, TMEM213, MTHFD2L, SCYGR7, ASTL, FZR1, MPC1L, ZNF565, CIART, FAM184B, HRAS, PPP1R1B, UBE2Q1, STMN1, TSR3, PPY, GNPTG, GTF3A,
MAP7D2, IGF2R, LIMK1, TGFBRAP1, TBC1D3K, AQP6, RBMY1D, CAPN12, SELENOP, ENTHD1, GNPDA1, VPS11, PGLYRP4, PRTN3, PLD6, CLCN7, PSG8, MAMDC4, SAP25, TRPV3, GPM6B, NSFL1C, LY9, FAM20C, CHRD,
CST7, SLC38A1, CSF2RB, PRSS53, GALT, TIMM13, EMID1, ZNF778, ARSF, DESI2, CEL, RCC2, NFRKB, LRRC26, JAKMIP3, WFIKKN1, UBTD1, SDF4, RNF14, CAPN8, CSP2, MRLN, SLC25A41, AZIN1, LRRC37A3,
CSTB, SYT12, SLC48A1, FAAP100, TMEM238L, CST5, ANXA8L1, ZNF324, LDHAL6A, TAAR2, SPEF1, IQCF2, SLC39A13-AS1, SEMA3G, PTS, SH2B3, PRR23D2, OR52E2, PRSS38, ANGEL1, LCE1F, BUB1B-PAK6, KRTAP12-1, KRTAP9-3, CCL18,
CTSK, AVPR2, OR4A15, ZNF479, STAP1, SMOC2, RNASE12, DNAJC18, ACD, ZNF212, KRTAP12-2, BTBD17, BTBD16, TMEM89, GPHRA, CIB4, HMMR, VPS72, KRTAP5-10, PGAM4, ARHGEF38, C1QBP, CD33, CHURC1-FNTB, ERLN,
PLA2G2F, VSTM1, SLFNL1, APOL5, AWAT2, OR2V1, GINS2, SH3BP5, FYB2, CT45A8, THEM5, EVPLL, KRTAP5-2, TPSD1, P2RY8, CYP3A7-CYP3A51P, SLC4A1, CYP4B1, BRF1, FLT3LG, CLUL1, LDLRAD1, DCDC2C, KRTAP9-7, MROH6,
PIM2, ENO1, SACK1F, POTEH, ZZZ3, GOLIM4, AMDHD2, PNLDC1, MMP21, CD55, LRIG3, PIP4P1, WASHC2A, WASHC2C, PNPLA8, CUTA, MIPEP, INO80, ATIC, RRP7A, ZNF814, EPS8L2, HNRNPH2, INPP5D, ALDH3B1,
ZFYVE26, RAB3A, NHLRC1, DUSP2, CYTH4, CCL14, TRIM50, BLOC1S3, ACY3, SYCP2, CDC37, GNS, TRAPPC5, WDR4, CAMKV, NDUFV3, TBC1D30, EZHIP, CTSD, SPINK9, STAB1, RAPSN, OLFM2, CHTF18, CCM2,
TUG1, MORC2, MYOCOS, MAT1A, CHID1, S100A14, OR13J1, CD81, ZMAT3, GGT6, PIWIL1, C1QC, SPPL3, GOLGA8B, PTPMT1, MTUS1, PRND, FZD9, AK8, IL34, RBM15B, ADAMTS13, CYP26A1, TERT, NPM3,
JOSD1, RAB11FIP1, DYM, USP48, SLC1A7, TERB1, SPMAP2, TBC1D3E, OR2M4, PHYHIP, CHRM1, TMEM235, LAMTOR1, TOMT, C2CD4A, CMC4, NINJ2, DPEP1, UGT1A1, DUS3L, RENBP, PDPK1, ATP5MJ, PLA2G2A, ALDH3B2,
SIGMAR1, GPNMB, SLC39A11, RRAGD, HTR5A, CIBAR1, HTR4, NUDT19, GNAO1, ARHGEF18, SPMIP9, CHMP4B, UBA1, CCDC106, SEC14L3, NIT1, MRPS24, VAC14, ETF1, RTEL1, SBF1, PFDN2, LITAF, SACK1H, TRAP1,
SYCE1L, STMN3, KLK14, CLEC18C, TPSB2, IL17C, NLRP5, TRIB3, FAM9A, FBXW4, ARSI, EGFL7, BBC3, PDZK1IP1, SFT2D3, ASB2, POLG2, GPX2, AGO1, GUCA2A, ARSK, TEC, FAM3C, SKIC3, ALPP,
SCGB1D1, HAGHL, ROM1, RPEL1, PMVK, NUDT14, NDUFS6, REXO2, GKN1, MYEOV, HRNR, AAAS, DENND2D, CYTH3, NRIP3, ERCC3, PRDM4, SLC24A4, KCNH8, GPD1, RHOD, STRBP, PLXNB3, EIF2AK2, RRAGC,
SLC25A12, SLC12A8, METAP1D, ANO9, TENT5B, XAGE1A, FREM1, OR5P3, LGALS16, CLIP4, PCNX4, LNX1, ELAC2, INSL5, LYZ, SLC4A8, IDUA, YKT6, OR2AJ1, PALD1, OR4C6, LRRC8D, LRRN4CL, VN1R5, ADGRL4,
KRTAP9-8, CCR8, MRAP2, TMEM202, RHOJ, BFSP2, GET1, ZSCAN5C, NOTCH2NLB, DCT, CHI3L2, LRRC74A, LGALS3, TFR2, SLC9C2, SFXN1, SH3TC1, SPATA12, OVCH1, URB1, OSBPL2, SCGB3A2, SLC26A4, PARP9, NXPE3,
PRKCH, MYH10, TTR, CCDC187, KLHL18, TRIM6-TRIM34, HOOK2, LYG2, KRTAP9-6, GRN, CELA1, ORAI2, PDE4C, GARIN1B, OR52J3, SLC22A13, SLCO1B3, ANKRD55, POTEF, GPR42, RNASE7, FYCO1, ARL11, TMEM8B, TPM3,
TNFAIP2, DDB1, KLRK1, SERPINA12, PMPCB, TEK, CTNNBL1, SCYGR4, LRRN4, AGXT, MIEF2, ZNF138, LHB, ATP6V1C2, ASS1, S100A9, SFTPB, CABLES2, NEK10, PIGO, TEX261, SF3B2, AKNA, HEYL, BZW2,
IGFLR1, FAM90A23, FAM90A12, FAM90A22, GPR143, SERINC4, SLC52A3, TAC3, KPNA7, SLC7A8, IGFN1, RXRA, MORN3, SLC46A1, ZNF512B, HNF1A, LOC107987479, GPRC6A, ADGRG4, ADGRE2, DEFA5, CNTNAP4, SPANXA2, CBFA2T3, NLRP1,
PNKD, ZNF180, RPLP2, FAM180A, CPNE6, DDI1, PLCG2, CST4, SUPT20HL2, SLC7A4, CARNS1, BRICD5, ADTRP, IL4, GNB1L, LPIN1, RTL10, H2BK1, SPMIP5, EXD3, MLIP, ITSN2, IGFALS, CERS3, KCNJ11,
KIF12, MX1, SCARB1, PCDHA6, CEP131, NOXA1, MFSD8, ATP7A, SLC25A31, POTEM, PGK1, GCC2, BAX, FAM174C, PNMA6E, NKIRAS1, DVL2, TDRD1, SLC23A1, KCNJ2, EEF1AKMT4-ECE2, MTHFR, CTSF, IP6K1, FOXRED2,
ZNRF3, MYBBP1A, UQCR11, RPUSD4, SIRAL1, THAP8, ZNF438, FAM178B, TMEM116, WDR62, CEACAM1, HSF2, TBCEL, KRTAP10-4, LHFPL7, LINC02854, LNC-LBCS, HSFX2, SUPV3L1, QRFP, PWP1, OR51F1, ZNF202, CATSPERD, GYG2,
FKBP6, SPG21, CIPC, ADNP2, AGRP, STARD10, EIF3K, MAP4K1, SPNS1, TNFRSF4, SLC30A5, TKTL2, MCM7, SEMA6D, PSME3, GPHN, HNRNPCL4, HUS1, VXN, CFAP90, JPH1, PSTPIP1, HMGA2, CLCN6, ADAT2,
CREBRF, FRMD4A, SLC25A6, SMIM19, HELT, ZSCAN2, SPTBN4, DUS4L, NDUFAF1, PGM2, SAYSD1, ZBTB37, XKR9, ATXN3, OR2A2, SLC25A13, ISOC2, LACTB2, PRKCA, SCAMP3, SEPTIN11, CLEC18A, DNPH1, CKMT2, GADD45B,
GALNS, PTDSS2, PCDHGA5, SDE2, OR9A4, KLRG2, USP32, RNF145, SSH3, TMEM219, LMBR1, GIMAP5, CPT1A, PNMA3, ZFP57, COLEC12, MED28, SNRPA, SIM2, CYB561, ZNF775, CDKN2C, FAM131C, WDSUB1, TAMM41,
LY6E, DGCR6L, PROC, ZMYM1, OTUD1, VN1R2, FKBP5, MARCHF8, NPIPA6, SLC33A2, SLC38A7, FBXO41, CCAR1, MAN2A2, CA14, TRAF3IP2, GOSR2, SEPTIN8, KRT40, MC2R, RBMY1E, STC2, SNX2, PKP1, UQCRC2,
DOK3, CHMP5, MTCH2, AEN, LSMEM2, MYCBP2, CHRNA6, SLC45A1, IMMP2L, PLAT, BAG1, CBR1, PAIP2, ANKRD44, TERF2, LEFTY2, RABL2A, MOCS2, FMR1NB, SLC35A3, ASIC2, MIX23, PRELID3A, SLC60A2, PPCDC,
CLEC1B, DNAJC12, SLC38A4, GINM1, OR52B4, TBX21, LZTS1, CRIPTO3, HEMK2, CFH, VMO1, UNC5B, RIN1, RASA4, LGALS12, SOS1, EIF5AL1, CFDP1, LRRC10, SH2D4A, CD5L, SCML4, KIF6, POM121L12, SMAD9,
GAL3ST3, EDNRA, WNT2B, LCE2D, DCAF17, ITIH6, SPPL2C, TUBG2, KLKB1, TDRD9, BIRC7, FAM86B2, FAM86B1, RASA4B, ZBTB2, ATP6V1B2, RALGDS, OR2A12, SLC12A5, LOC100288966, ROPN1, PHF19, NIBAN3, SEPTIN7, CLXN,
SPRYD3, MMAB, ANAPC1, USP14, MLXIPL, COL6A2, FADD, KCNN1, ACADSB, SLC47A2, PLBD2, SMKR1, FBXO32, OR7G2, GH2, GRAPL, POLI, PLS1, PLXNA3, IKZF5, TDRD5, NKG7, ARHGEF16, KCNMB3, SFXN4,
OLFM1, RNF103-CHMP3, PLCH2, SPDYE4, SACK1G, ZCCHC2, MVK, CYP11B1, ABCC3, DNAJC5, IZUMO2, TELO2, FKRP, GLP2R, GPM6A, ASB6, TRIM37, JADE2, PTPDC1, MINDY4, NFILZ, GSG1L2, MUC5AC, RASGRF2, CTTN,
TAB3, RTF1, OR51E2, NFIX, OR51C1, HTATIP2, ERCC5, BPIFB6, RPIA, GPR45, ATG16L2, FAM90A1, LRFN4, SLAMF8, CCDC124, PROZ, CLDN19, CPEB1, NPM2, CNRIP1, BPNT1, SLC22A24, MIEN1, SC5D, NLRC5,
TP53AIP1, CABP7, DDX4, PTBP1, METTL21A, MAST2, ITPRIPL1, TMEM39B, REPIN1, HSP90B1, TJP3, SPOCD1, KCNJ9, SDR9C7, CHAMP1, ELL, LILRA5, ZNF92, GSPT1, ACHE, TIMM10, CCDC125, DHCR7, PGLYRP1, ARMCX5-GPRASP2,
PRR20G, CHLSN, ADAM12, BCL2L10, YBX2, SCRIB, PLA2G12A, SLC4A2, USP36, MAP7, GDAP1, KIF16B, HSPBP1, DHH, CGB8, CDH15, JAKMIP1, RHOT2, IGFBP2, HHAT, CCDC154, HS3ST1, PICK1, AK1, SLC24A1,
LPAR2, CARD9, PRKAR1B, MFNG, PSG11, ADAM29, NMRK2, KLHL26, APOA5, CIRBP, RNASE1, GRIFIN, DERL3, PRDM15, CAMSAP3, CEP295NL, FN3K, NRAS, ATXN2, DHX58, PLIN5, CELF1, SLC26A6, P3H4, PLEKHG3,
RTKN2, NRN1, NDUFS3, RAB4A, ARAP1, UQCC2, DSCAML1, RERE, PTCHD3, SLC41A2, SLC1A6, PDF, JRK, YIPF2, TIMM29, CFAP298, VPS26C, CFAP298-TCP10L, SAXO3, CRTAM, ZSCAN16, OR2M5, FGF12, OR4F15, KLRF1,
FBXO39, ARMCX5, TRAF3IP3, ADAMTS10, CRISP1, OR2B2, LYST, CARD16, PTP4A1, SSBP3, MAN1C1, ARHGAP45, DLGAP3, RASA3, OR14J1, LENEP, KIF9, SPATA31A1, TXNL4A, OR10G2, HRK, SPATA31A7, TINCR, SPATA31A5, SPATA31A6,
NAMPT, WDR83OS, CD300LF, GNG14, FBXL22, APELA, KRTAP19-2, DEFB115, OR1J2, TGM4, ABRACL, BOLA2B, FTO, TINAGL1, GNL3, CNGA3, MAP2K5-DT, TRIML1, CDADC1, TEX19, FATE1, SLITRK5, PADI1, NPB, NDUFB8,
RAC2, RAPGEFL1, LEMD3, CD68, ACTL7A, SFTPC, CXCL8, SEPSECS, MFF, N4BP3, SEMA6A, IYD, PDE6G, TUFM, KLK1, AAK1, PIK3CG, ZNF638, CASP10, SH2B1, UBTFL1, TEDDM1, LCE3C, LORICRIN, ARTN,
KCNS2, RAD54L2, VIL1, PLA2G4D, APOL2, COL5A3, ZBED1, IL10RA, DHRSX, DSCAM, NPIPA8, S100A2, NUDCD2, KCNIP2, TMEM63A, SLC23A3, XCL2, MED7, CXXC5, TLR5, ZNF25, RBM47, RPL28, RBL1, FAM13C,
HROB, SPDYE8, SLCO2B1, KLK10, SPANXN4, LAMP5, DEFB127, GRPR, GAGE12B, CSF2, NBPF10, DDC, PSMB9, SPATA19, PRSS37, HSD17B2, PARD3, OR5D13, PLET1, OR5AU1, MYL12B, TNRC6A, MEST, NTNG2, ANK2,
RTP2, ERC2, LACTBL1, ZNF107, ADGRE5, OR1I1, STK17B, MEP1B, PRKAG3, KLHL38, CD79A, ZIC3, SOAT2, CES4A, HLA-DQB2, LOXHD1, SLC6A20, KLK9, TEKT5, BPY2C, CGB7, CYP1A2, GABRB3, TUBA8, MRGPRE,
HVCN1, SPATA32, CEACAM16, RORB, PRSS58, MMP8, KRTAP10-8, GLT6D1, SULT1C4, DIDO1, DCAF15, MAGEC2, HOXB1, RAMP2, OR6J1, ATG4D, TREML2, TRIM40, ABHD14A, DCUN1D1, AIFM3, CCDC148, IFT172, CYP4A11, PKP4,
PDCD2L, PDE6D, ENPP5, FAM187B, CFHR5, ATP6AP1, LYRM9, MAP1LC3A, DEFB1, CHODL, MRPL37, SAA2, FBXO25, VSIG8, C1QTNF9B, RCAN2, MT4, TAFAZZIN, DYNLT4, ZNF723, MYMK, H2AB2, KRTAP11-1, NICN1, CHMP4C,
LAMB3, MMS19, RPAIN, ITGB5, P2RX2, SPANXD, IKBKG, NACAD, ACBD7, DOC2A, ZKSCAN7, CLPTM1L, TMEM210, GNB1, GPR179, HIGD1C, S100A7A, ITIH1, GPAA1, GDE1, APOBR, RHPN2, SUSD3, UFC1, LRRC55,
MBLAC1, WNT3A, NANOS1, PPBP, OR5C1, CSRP1, FAM90A26, HLF, CLDN9, SEMA3B, GLI2, HTR3C, SMTNL2, DOK7, TMPRSS4, TSTD1, UCMA, SQOR, DUSP13B, HSFX4, FAM236C, FAM90A7, SCYGR1, ARLN, CIMIP2B,
FAM90A11, FAM90A24, MSH4, CRX, CDKL1, USP9Y, RPS21, NGFR, PRCP, ZNF692, CR1, ZNF718, BLK, RNF180, HTRA4, NPY4R2, CT45A7, PCNA, TRIM2, TMEM37, IL9R, CHURC1, TUBB, IGFL1, TMEM132A,
MS4A10, NPC1L1, KRTAP4-9, ARL17B, LOC100996750, CCL7, TVP23C-CDRT4, CD4, CDS2, IFIT1B, SPIB, PITHD1, ALPG, CEP20, FHIP2A, KDSR-DT, GSDMD, DAOA, ERVV-2, COX5A, PHGR1, TCAP, LY96, CATIP, KLK12,
MRPL12, ENTPD8, TBXA2R, CGB1, HSD17B4, KLHL9, SPTBN5, CIDEC, EPX, SLC28A1, CIB3, TGM7, SPINT1, LCK, AAMP, C1R, TMEM123, RAB25, F7, MUC6, NCMAP, PPARA, JTB, TNFRSF13B, GRHL2,
FFAR3, RNPEPL1, RAB43, FOXD4, SPDYE18, KCNG2, TLR9, TAS1R3, SLC22A8, PIRT, STX17, VN1R4, CCER2, NSD2, PACC1, SMIM47, TTC24, SHANK2, ABLIM1, SEL1L3, COL9A2, ILDR1, IL3RA, TIPE2, TEKT2,
CLEC4C, APOC2, ZNF782, GRTP1, SLURP1, RFX2, PWWP2A, LGALS3BP, GOLT1A, DAND5, PEX11A, USP38, JUP, KCTD11, TMEM86B, EIF3G, PRAP1, CCDC166, PADI6, ANXA7, KRTAP9-1, PAIP1, EPPK1, KLHL23, LTB4R,
GHRH, FXYD7, MAFK, MIF4GD, AIRE, CDK10, COL26A1, EBNA1BP2, SCNN1G, TNFAIP8L2-SCNM1, SYCP3, CELA3A, COBL, NPPB, DNER, LRRC8E, FGF22, PLEKHG7, TARP, TIMCC, DNMT3L, SPSB1, PLCXD1, VBP1, CIDEB,
TMEM238, KCNAB2, C1QTNF1, WDR93, SHROOM2, KYAT1, MAB21L4, SLC49A3, LY6L, MACROD1, SLC25A32, TULP4, SLC7A5, DNAJB9, PPP1R3B, TSPY10, RNASEK, CENPM, HSPBAP1, STK31, UBE2B, KAT5, SIRT1, SCO2, THAP5,
WEE1, RRAGB, PTPRS, GIGYF1, CCDC169-SOHLH2, OSGEP, CDKL3, HPS5, SMIM45, ALG3, CTAGE8, LHX9, SCNN1A, ALKBH2, BCOR, MRAS, DEFB4A, DFFA, NHS, LONP1, SHISA3, DCAF13, C2CD2L, GALP, CD22,
STK33, S100A6, ASPSCR1, ZNF613, NOL8, GAA, ENOPH1, SKIDA1, ZNF589, CCR6, CENPP, IFRD2, COASY, HNRNPDL, NEURL2, ELOVL1, PTH1R, UTP4, EEF1AKMT4, CCN4, RNF227, RMND1, AGAP3, AP5Z1, TEX12,
BTNL9, CT55, EIF3H, ICAM5, COMMD3-BMI1, EN2, DLX4, EIF4G1, TCAF1, TNNT2, TRIP4, NAPSA, UBAP2, PEX3, WDR35, SLC25A19, AGL, SLC50A1, C1QTNF8, TAF1A, THBS2, ATG3, PCLAF, ARSL, NOCT,
SMIM36, UQCC6, DCPH1, ITGA7, ALPL, FTCDNL1, HMBS, BLOC1S1, YBX3, AFF2, PLD3, ABCB6, ABCB8, TRAPPC9, CDK20, MBTD1, PCDHGA8, COX6A2, KLHL42, PCP2, EPB41L4B, SLC13A3, RHEBL1, ACOX3, TRIP6,
TBK1, NBPF3, SMYD3, ARFGEF2, SLC7A2, IPO4, DAZAP1, BCAS3, BNIP3L, RTN4RL2, SYNRG, SMG1, GEMIN5, RALB, DDX51, SGMS1, NFX1, MDN1, UTP18, TET3, CACUL1, SNAI1, SET, FGF6, DDX54,
DHX35, DCHS2, ZBTB24, DNAAF5, IFT122, CPLX3, CDK16, SLC35B2, SGTA, ACTL7B, IGF2BP3, RPUSD1, GNAT2, CD2BP2, HEXA, MAN1B1, KHSRP, EML4, TCL1B, THAP7, GNL2, PATZ1, RNF212, RAD23A, GJA3,
ACTL8, SYNJ2, UTP20, ARF6, RAB11FIP2, SUPT3H, OAF, TAF8, OBP2A, VPS33A, SLC22A1, PICALM, CCND3, AATF, ABHD14B, NTHL1, TMEM265, COMMD8, POLR1G, SGO1, MCRIP1, RIOX2, PLPP2, DOP1B, ACOD1,
SLC35H1, VCF2, SLC25A38, HNRNPA3, MTX1, SMIM11, COPS4, ALKBH8, STAT5B, OXSM, CRYBB3, CCDC51, SPAG11B, DCHS1, CLCN4, RBMY1F, ACTR5, ADAMTS20, C1QB, OR13C3, MEGF6, CYB5R2, OSBPL1A, ATP6V0E2, PLVAP,
TMA7, IL5, AMZ1, ZNF683, FLAD1, FMC1-LUC7L2, CBLL2, CATSPERT, ELP3, FBF1, ANKDD1B, OR8B8, SREK1, DLX2, BECN1, CPA2, NPTN, DCLK2, KRT38, HAMP, CNPY1, RFX7, KRTAP19-4, ANKRD62, TRIM29,
SLC27A3, DISC1, GXYLT2, ARRB1, SLX1A, SLX1B, MYNN, GPRC5A, PSMD9, GIT1, TMEM52B, DEF6, EYA4, PRDM1, GJB7, DIO2, CRYGD, BCHE, MOGAT1, PNCK, NEU4, LILRB1, SSMEM1, VSTM2B, EP400,
DCANP1, LRRC8B, TSLIG1, HABP2, SRC, RBBP4, RPS19, FAH, GSTK1, PLB1, ARMC10, ASIC1, DYNAP, FAM107B, ADORA2A, SLC2A9, SPRR2E, CXCL10, ST6GALNAC3, CEP162, EIF4E1B, CAMKK1, SLC18A2, KRTAP1-4, INSL3,
EFCAB10, KRTAP10-3, UBXN10, CTSG, KLC3, FOXP4, DOCK1, TSR2, TAPBPL, AQP12A, TTC17, KLK15, SNCB, MAPK3, MAPK8, CCL16, ALOXE3, PAGE1, HOXD9, PRSS8, CMC2, TFB2M, RGS16, GHDC, GAGE10,
ARHGAP23, TMEM108, ALDH18A1, SLTM, PDCD1, PRNP, PRSS55, TBC1D26, GALNT15, SPTLC1, ZNF317, EIF3B, MKKS, CNST, HNRNPUL1, ISLR2, MAFG, TRAF7, TMEM184A, GRM5, TMEM222, LRTM1, MAP3K2, CCDC86, OLFML2A,
SGCA, RHEB, DHX36, TMEM39A, GPT2, MYO16, HYDIN, PELP1, TBC1D22B, PFDN5, ERLIN1, CA13, TMEM217, FRA10AC1, PLEKHB2, RITA1, SNX8, AKR1C1, BCL7C, ESRRA, GDNF, SH2D5, SSTR1, ELMO3, TMEM248,
SPINK5, PTX4, DIXDC1, WDR87, ARHGEF4, CCNB1IP1, VCX2, COL20A1, ARHGDIA, CDC16, PCDHA4, IRF3, HMCN2, GOLGA6L2, HCN1, NINL, TLR2, ZNF24, SLC9A3, CCR2, OBP2B, VCX3A, CNTN1, SYT16, GPX1,
HNRNPCL3, EEF2KMT, CEACAM5, CNIH1, KRT86, ZNF225, RNF144B, MAN2C1, AK7, TPRA1, PYCR3, RBIS, FCSK, CFAP157, NPIPB12, TMEM217B, REELD1, COXFA4L2, AIF1, OR2M2, PCDHA10, LOC102724652, DDHD2, STT3A, MSL2,
DUSP28, GNPAT, USO1, TIMM50, MMP12, SUMF1, HBD, OGN, LIPN, ADAMTS6, TAF6L, KCNT1, PNLIPRP2, FSAF1, CPEB4, DAG1, ZNF839, ETV3L, SLC35F4, ALG6, RAPGEF3, NKX6-3, EEF1A2, EIF4EBP3, ERCC6,
PSG6, HSD11B2, IP6K3, TXN2, PPID, SLC4A3, ZNF595, GPS2, TTC14, HSD17B1, UTP14A, TNFRSF21, DNAJC15, F2RL3, HOOK1, MTFR2, TBC1D15, ESYT3, PAGR1, FHAD1, NSD1, NCR3LG1, ZMYND10, DHRS7B, BATF2,
WBP2NL, XYLT2, ARL6IP4, SYTL1, ATP6V1C1, MSANTD1, ANXA2, GPRC5C, PFN1, TMEM80, IGF2BP1, EYA2, GK, DNAJA1, DBN1, S100A8, OCM2, PER2, ATF7, NOTUM, RBM4, CCT7, SSTR5, TFB1M, APTX,
COPRS, TYW1B, SMIM10L2B, ABCF1, PRKAB1, MUC5B, OSBPL5, LUC7L3, RNF166, SMARCD3, TMEM243, SYBU, TNFRSF6B, PRICKLE3, EXOG, ALOX15, ACTG1, BNIP1, MAPRE2, MYO7A, SOX3, AMN1, HRH2, MCF2L, ERAS,
CLTC, SLC25A17, SLC25A10, CLDN4, DIS3L2, PRADC1, FAR2, NR1I3, CTU2, PDE12, PIWIL2, THOC5, SMC3, RNF186, SYT13, FAM47E-STBD1, PARVG, HSPA9, ZMYM3, LEAP2, OR9G4, YIPF7, SLC8B1, TASOR2, PRXL2A,
CFAP251, CRYBG2, IARS1, METTL25B, ODAD3, FAM90A17, FAM90A16, FAM90A9, SPEGNB, VMA22, FAM90A15, FAM90A20, FAM90A5, FAM90A13, FAM90A8, FAM90A18, FAM90A14, FAM90A3, CADPS2, SAGE1, OGFR, ENTPD6, MPDU1, FBXO15, WNT10A,
MPHOSPH8, GJB6, CDC42EP1, BCL6, PPA1, LYPD1, MRPS2, PSG3, WWP2, TPTE2, RNF207, AMT, EPHA8, IST1, BEAN1, NADSYN1, CFAP47, ZNF846, EGR4, DNASE1L1, CHCHD10, LACRT, ACY1, LIME1, CREG1,
TMED4, SCT, ZSCAN10, FAM163B, AARSD1, DLL1, CTAG1B, ATP2C2, RSL1D1, TTLL10, RAB40C, ARHGAP22, TASP1, MORC1, MRPL40, NGB, UNC93B1, SKAP1, LMTK3, CMTM2, RASGEF1B, IL12A, ARL10, LIMS2, ACTR3C,
FITM1, SHMT1, NPAS2, CLPSL2, ZBED3, SAR1B, JMY, PIAS4, SDHD, FAF1, MMP15, MMP11, KCNK17, GNB3, CDCP1, WDR20, FXYD4, GRM4, ZNF566, KRTAP5-3, SH3GL1, NWD2, STEAP3, PRDM2, CLN6,
ABCA2, BTF3L4, POLRMT, GRPEL2, IL2RB, KRT78, TIMM8B, NPIPA2, TMEM129, NUDCD3, TFRC, SGTB, WDR90, GLIS2, SMIM8, GLRA3, ARRDC5, RPL35, STK4, TNFRSF8, ECHDC3, EEF1E1, ARSG, STAG3, MT1HL1,
CNN3, GUF1, CEP152, CHGA, FOLR2, NT5DC3, SULT1A4, SULT1A3, PLCH1, APOA4, AVEN, TEF, SHC2, EPB41, RCHY1, DUSP12, ZBTB45, ERN2, PKD1L2, SMARCD1, SOX10, CPNE2, GFRA3, NBEA, NUP50,
SLC16A11, DMGDH, ANKRD27, GNL1, DYRK1B, PLAGL1, QRICH2, MEGF9, FMNL3, PARP6, ARID3A, KDELR3, FA2H, CISD1, TSSK3, KLHL34, PMPCA, SCARA3, FFAR2, SMPDL3B, PKNOX1, CLTB, E2F1, SECTM1, IL15RA,
PTPRE, MAP1LC3C, IRF5, FAM124B, CBLN1, EEF2K, PRKCZ, DRAXIN, MYH14, PIK3AP1, COG5, C1QL1, ANKRD28, STK25, NR0B1, C2CD2, GCFC2, EXPH5, HID1, DDTL, ZAR1L, PNPLA5, COX8C, RPF1, LAMA5,
F3, HTR3D, HSP90AA1, RANGRF, ASB1, ZMYM6, SLC2A8, RHCG, CC2D1A, CAPN1, BRIX1, C3AR1, LINGO1, ACAP1, ACAP3, MCRIP2, TOGARAM1, MTRES1, ENTR1, SMIM26, ATP23, DUS4L-BCAP29, SLURP2, TAFA5, TOGARAM2,
GAREM2, BRME1, FNDC11, GARIN6, GPR15LG, SPMAP1, SLC68A1, SPDL1, FAHD2B, COPS2, SSX4, DCAF11, DGKQ, RAMP3, THSD4, GIMAP6, XCL1, CORT, CABS1, NDST4, TRO, ZSCAN5A, P3H3, KRTAP10-11, CAPN13,
PCDHA2, SLAMF7, ASIC4, PLAC8L1, IL24, HSPA4L, IFNW1, FANCL, FCRLB, SLC17A8, UBALD1, MUC7, ANKS4B, DAB2, KCNF1, SCX, LCN2, SMIM21, CLIC2, OR52L1, RND3, ZNF366, CMTM3, MT1A, IL36RN,
LRRC34, TMEM156, USH2A, ZFYVE16, DNAH9, CEACAM21, ZNF396, NEUROD2, KRTAP4-3, ZNF160, OR8K5, RTP1, DNAAF3, BCR, ADH7, PTCD1, C1S, NQO2, OR2W1, PBOV1, WLS, SFXN5, ASPG, LRRC2, EPHX4,
ABCF3, LRRC53, NME9, MRPL50, GSX1, OR2B3, EPAS1, NELL2, GJA5, WDR36, PCDHB16, MLPH, SNX27, TAB2, CXCL11, ZFP1, ADIG, OPN4, ANAPC10, SYNPR, MYH7, IFNA17, ATP5MF, ATP5MF-PTCD1, EOLA1,
TRMT9B, ECRG4, SERTM2, DRC2, SMIM39, TEX29, G3BP1, ACACB, ABHD14A-ACY1, ZNF213, RDM1, MOB2, USP18, ZNF510, GLRB, CRYBA1, ZNF33B, RAB40AL, KISS1, TRMU, IL19, MS4A2, CCDC183, CLEC4M, SPATA31E1,
NAALADL2, OR10J1, RAB40A, ERICH2, SOWAHA, CTF1, TMEM150A, KRTAP25-1, ZKSCAN1, ZNF670, PIP4K2A, EXOSC4, NR2E3, OR2AP1, OR2H1, ISX, ADAM28, PPP1R12B, FAM171B, DPH6, TCF19, GALNT5, GALC, GRM2, MACC1,
RAVER2, EPHB3, ATOH8, PHEX, LGI3, GFPT1, HSBP1L1, TNFAIP3, PAPPA2, MFAP5, NUP210L, UMOD, HYAL2, SRP19, RAB10, DNASE1L3, NANOS2, CD276, HPCAL1, SACK1A, ATP6V1F, ARAP3, HECA, CDA, SERGEF,
PPP1R15A, KLF12, CD300E, LIPF, OAS1, TRIM63, ARF1, OR11A1, PLCB1, COG2, GLI3, PHTF2, SLC35A1, METAP2, HADH, UGT2B4, ENKUR, IL38, CYP2C8, SLC2A7, FMO5, HTRA2, POMGNT2, SND1, GRK3,
PLAAT4, CALHM5, SCYGR3, POU5F1B, OR52N1, OR2T34, HLA-G, CKMT1A, CKMT1B, SIGLEC12, SLC37A1, TEAD4, CDCA4, PLEKHN1, TMEM139, RPL4, OR2M7, OR2M3, DAPK2, CERS6, BPIFA3, DISP2, TCN1, VIPR1, MAGEC3,
TPH2, RNASEL, ECHDC2, FTSJ3, RSPH1, NUDT10, PAM16, SNPH, ASB14, TIRAP, MAGEA9, CTR9, VCY1B, DNAJC6, ATP13A3, PCDHA1, OR2T3, PTPRF, ZNF280C, CD44, APOBEC3A_B, IAPP, PDE1C, SLC9A8, CSAG2,
NBPF14, OR9G9, LDB2, MGAM, CLDN18, RPL10L, TSPOAP1, MINAR2, NALF2, SHLD1, PPDPFL, ITGAD, ITGA2B, LRRC24, PSMB4, LRIF1, OR6V1, KRT32, KRT33B, SH2D1B, CA5B, RPGRIP1, GDPD3, ANKRD53, IGF2,
FAM209B, IL33R, CPA5, SFSWAP, CYP2A6, IFI44, ARR3, LYG1, CEBPG, RNF111, CUEDC2, ABCG8, OR51V1, LDLR, HHIP, KRT10, NBPF1, CEACAM19, ABHD1, CYP2B6, AOC3, MGAT5B, POTEE, HHIPL2, PTPN2,
SDHB, OPN1LW, FOXB2, CDC14A, NRG1, KRTAP13-4, OR5A1, PABPN1, RNASE8, IDH3B, IL18R1, GPAT2, FBN2, CHRNB3, ASGR2, MLNR, PLK1, HEPH, CA4, OTUD6A, HENMT1, CA6, GIMAP8, KCNJ1, RPS19BP1,
LRRC52, LMO4, AGTPBP1, DUSP14, FCGBP, APLN, OR13F1, PCYOX1, ADCK5, POM121C, CHRND, CHRNE, POLA1, PDE6B, INHBC, ENPP4, IFNA4, EIF2D, NSMCE2, ARHGDIB, REG3A, CD300LD, LRFN2, MFSD2B, POLR2G,
RPL15, GZMK, SF3A3, SH3TC2, LRRCC1, CPAMD8, CYB5B, PCK2, PACSIN1, METTL8, POU2F2, PAFAH2, CINP, CEACAM7, CAPN9, C1GALT1, IFNA10, BTBD9, GRAMD2B, BMERB1, FAM236A, OOSP4A, LCE7A, CHD9NB, SCYGR6
